Naja pallida: curated Gene Ontology annotations
Source: UniProt-GOA
Evidence codes: EXP inferred from experiment

extracellular region (cellular component, GO:0005576)
- P01468 (Cytotoxin 1): located in, EXP PMID:1148181
